# ascorbate recycling (cytosolic)

Organism: Homo sapiens
Source: HumanCyc, ConsensusPathDB

Genes (2):
- GSTO1 (glutathione S-transferase omega 1)
- GLRX (glutaredoxin)
